Organism: Drosophila melanogaster
Source: Alliance of Genome Resources disease annotations
Evidence codes: IEA electronic annotation

Associated genes (1):
- Etl1 (Etl1): implicated via orthology, IEA based on SMARCAD1 (Hsa)

Disease: adermatoglyphia
A skin disease characterized by lack of epidermal ridges on the fingers, toes, palms and soles that has material basis in heterozygous mutation in the SMARCAD1 gene on chromosome 4q22.3.
Identifier: DOID:0111357
Synonyms: absence of fingerprints; ADERM; ADG; congenital absence of fingerprints; immigration delay disease; isolated congenital adermatoglyphia
Parent terms: is a autosomal dominant disease; is a Genetic Skin Diseases
